Organism: Mus musculus
Source: MSigDB 2026.2.Mm, GO biological process

Members (53):
Pik3c2b, Zranb1, Pip5k1a, Ttc7b, Hycc1, Hycc2, Pi4k2b, Pitpnm2, Pik3c2g, Pitpnc1, Ube3c, Ptprq, Atm, Atg14, Pik3r1, Itpkc, Pi4kb, Pik3cd, Pik3cb, Pip4k2b, Becn1, Pip5k1b, Impa2, Pi4ka, Plch2,
Itpka, Ip6k2, Itpkb, Pip5kl1, Smg1, Ip6k3, Uvrag, Inpp5e, Efr3b, Inpp4b, Pik3c3, Gusb, Pik3r4, Pik3cg, Dgkh, Ttc7, Pik3c2a, Pip4k2a, Pik3ca, Pip5k1c, Ip6k1, Pitpnm1, Inpp4a, Tmem150a, Fig4,
Pi4k2a, Pip4k2c, Impa1

Set: GOBP_PHOSPHATIDYLINOSITOL_PHOSPHATE_BIOSYNTHETIC_PROCESS
phosphatidylinositol phosphate biosynthetic process
Exact source: GO:0046854
